GO term: positive regulation of renin secretion into blood stream
Species: Mus musculus
Database: Gene Ontology annotations
Description: Any process that activates or increases the frequency, rate or extent of renin secretion into blood stream.
Identifier: GO:1900135
Synonyms: positive regulation of renin release into blood stream; up regulation of renin release into blood stream; up regulation of renin secretion into blood stream; up-regulation of renin release into blood stream; up-regulation of renin secretion into blood stream; upregulation of renin release into blood stream
Parent terms: is a positive regulation of protein secretion; is a regulation of renin secretion into blood stream
Regulates: positively regulates renin secretion into blood stream
Aspect: biological process
Evidence codes: IDA direct assay; IMP mutant phenotype

Genes annotated directly (2):
- F2rl1 (F2R like trypsin receptor 1): involved in, IDA PMID:21859963
- Or51e2 (olfactory receptor family 51 subfamily E member 2): involved in, IMP PMID:23401498
